PFOCR Pathways 2023
Organism: Homo sapiens
Source: Enrichr
Each entry lists genes read from a pathway figure of a published paper.

## PMC4279155 F1
Genes: FECH, HMBS, ALAS1, UROD, HMOX1

## PMC6010716 F3
Genes: SET, ITGB2, CEACAM2, CEACAM1, ITGAM, ITCH

## PMC6010831 F9
Genes: INSR, TG, IRS2, MFN2, TFAM, NRF1

## PMC6011883 F2
Genes: INSR, AKT1, RAC1, TNF, SENP1, DAB2IP

## PMC6012981 F5
Genes: NOTCH3, NOTCH4, NOTCH1, JAG1, JAG2, NOTCH2, IRF8, GIT1

## PMC5920436 AF1
Genes: LYN, BCR, CD79A, SYK, BTK, MTOR

## PMC6013556 F1
Genes: TLR2, MYD88, IRAK1, TLR9, IRAK4, CD14, TLR4, TLR3

## PMC6014344 F3
Genes: SMAD3, SKI, SMAD2, SMAD4, SMURF2, SMAD7

## PMC6014344 F4
Genes: TGFB1, SMAD3, SMAD2, APC, SMAD4, CAT

## PMC5577460 F1
Genes: WRN, PAXX, XRCC4, BRCA2, RAD50

## PMC6014593 F2
Genes: TRIO, RPE, SHROOM3, RAC1, CDC42

## PMC7566002 F9
Genes: YAP1, CDK6, PLK1, CDK4, CDK2, CDK1, FOXM1

## PMC6015651 F1
Genes: BRD4, MYCL, MAX, RFC1, MYC, TLR9, EIF4E

## PMC6016767 F2
Genes: TF, NIT1, NAT2, TRF, GAD1, NAT1, NIT2

## PMC6016849 F1
Genes: PIGQ, PGM3, OGT, UAP1, HK1, GPI, HK2

## PMC6016866 F5
Genes: GHR, STAT3, IL6R, IGF1, JAK2

## PMC6018060 F2
Genes: IL4R, STAT3, IL13, STAT6, GATA3

## PMC4186798 F6
Genes: CDH1, CDK4, BCL2, BAX, MTOR

## PMC6020056 F1
Genes: C5, C6, C7, C9, TCN1, C2, C3

## PMC6020372 F2
Genes: KDM5B, RHOA, CAV1, BRCA1, SFN, BRCA2

## PMC6020658 F3
Genes: HLF, PPARA, FAS, PCSK9, LCAT, ABCG5, LDLR

## PMC6021501 F2
Genes: CD81, APOE, HRAS, EGFR, LDLR, CLDN1, APOB

## PMC6021761 F3
Genes: KYNU, AHR, KMO, MTOR, IDO1, IDO2

## PMC6520011 F1
Genes: RPL5, SDS, RPL11, POLI, MDM2

## PMC6022934 F8
Genes: CAD, NAGS, CP, OTC, DHODH

## PMC6023743 F1
Genes: PC, PCX, PLCG1, PLD2, PLD1, LPA, PLCB1

## PMC6023766 F4
Genes: HRK, BIK, BAD, BAX, BMF, BID

## PMC6024579 F2
Genes: IL6, FAS, CASP3, FADD, TNF

## PMC6024750 F3
Genes: MLH1, APC, MGMT, MSH6, BRAF, KRAS, MSH2, PMS1

## PMC6025008 F4
Genes: IL6, XBP1, IAPP, VLDLR, ATF4

## PMC6026538 F1
Genes: ABCA1, ABCG1, APOE, NPC1, LDLR

## PMC6026692 F2
Genes: MFN2, TLR9, HMGB1, VCAM1, TLR4, ICAM1

## PMC6027159 F8
Genes: MYD88, SHARPIN, TRAF6, IRAK1, TIRAP, TAB3, TAB2, TAB1

## PMC6027159 F9
Genes: SHARPIN, XIAP, RIPK2, NOD2, TAB3, TAB2, TAB1

## PMC6027159 F12
Genes: SHARPIN, TRAF6, USP2, CD28, TAB3, TAB2, TAB1

## PMC6027159 F13
Genes: SHARPIN, XIAP, TRAF6, ATM, TAB3, TAB2, RIPK1, TAB1

## PMC6027339 F1
Genes: TRAF6, IRAK1, TLR9, IRAK4, TLR7, TAB2, TAB1

## PMC6213474 F1
Genes: SHH, SMO, MMP2, SUFU, PTCH1

## PMC6028513 F2
Genes: SMAD3, SMAD2, SMAD4, TRIM33, FOXP3

## PMC6029073 F7
Genes: APC, GSS, LRP6, LRP5, MID2

